regulation of embryonic development
Gallus gallus, Gene Ontology annotations

Any process that modulates the frequency, rate or extent of embryonic development.

Identifier: GO:0045995
Parent terms: is a regulation of multicellular organismal development
Regulates: regulates embryo development
Child terms with annotated genes: inhibition of neuroepithelial cell differentiation (1); regulation of gastrulation (5); positive regulation of embryonic development (9); negative regulation of embryonic development (1)
Aspect: biological process
Evidence codes: IEA electronic annotation; ISS sequence or structural similarity

Genes annotated directly (1):
- RAB14 (RAB14, member RAS oncogene family): involved in, IEA; ISS

Genes annotated directly: involved in, IEA (22):
- ACTL6A (actin like 6A)
- ACTR8 (ARP8 actin-related protein 8 homolog)
- DHX36 (DEAH-box helicase 36)
- DR1 (down-regulator of transcription 1)
- INO80 (INO80 complex subunit)
- INO80C (INO80 complex subunit C)
- INO80D (INO80 complex subunit D)
- INSR (insulin receptor)
- KAT14 (lysine acetyltransferase 14)
- LAMA1 (laminin subunit alpha 1)
- LAMA2 (laminin subunit alpha 2)
- LAMA3 (laminin subunit alpha 3)
- LAMA4 (laminin subunit alpha 4)
- LAMA5 (laminin subunit alpha 5)
- MBIP (MAP3K12 binding inhibitory protein 1)
- NFRKB (nuclear factor related to kappaB binding protein)
- NOCT (nocturnin)
- RACGAP1 (Rac GTPase activating protein 1)
- TADA2A (transcriptional adaptor 2A)
- TADA3 (transcriptional adaptor 3)
- YEATS2 (YEATS domain containing 2)
- YY2 (YY2 transcription factor)

Further genes annotated to more specific terms (13):
SFRP2, RACK1, DIEXF, PAFAH1B1, CRB2, PLCB1, B4GALT5, OSR1, PITX2, POGLUT1, LHX1, RBM19, MSX1
